GO term: response to interleukin-6
Species: Bos taurus
Database: Gene Ontology annotations
Description: Any process that results in a change in state or activity of a cell or an organism (in terms of movement, secretion, enzyme production, gene expression, etc.) as a result of an interleukin-6 stimulus.
Identifier: GO:0070741
Synonyms: response to IL-6
Parent terms: is a response to cytokine
Child terms with annotated genes: cellular response to interleukin-6 (16)
Aspect: biological process
Evidence codes: IEA electronic annotation; ISS sequence or structural similarity

Genes annotated directly (1):
- CHI3L1 (chitinase 3 like 1): involved in, IEA; ISS

Further genes annotated to more specific terms (16):
- SRC (SRC proto-oncogene, non-receptor tyrosine kinase)
- CEBPA (CCAAT enhancer binding protein alpha)
- PTPRT (protein tyrosine phosphatase receptor type T)
- RELA (RELA proto-oncogene, NF-kB subunit)
- SBNO2 (strawberry notch homolog 2)
- CTR9 (CTR9 homolog, Paf1/RNA polymerase II complex component)
- IL6 (interleukin 6)
- PID1 (phosphotyrosine interaction domain containing 1)
- PTGIS (prostaglandin I2 synthase)
- FER (FER tyrosine kinase)
- STAT3 (signal transducer and activator of transcription 3)
- YAP1 (Yes1 associated transcriptional regulator)
- IL6R (interleukin 6 receptor)
- ST18 (ST18 C2H2C-type zinc finger transcription factor)
- ST3GAL6 (ST3 beta-galactoside alpha-2,3-sialyltransferase 6)
- IL6ST (interleukin 6 cytokine family signal transducer)
